# Human rhinovirus A64 2A

Organism: Homo sapiens
Source: Enrichr library Virus-Host PPI P-HIPSTer 2020
Set type: human proteins that interact, or are predicted to interact, with a virus or viral protein
Resource: http://phipster.org/

Genes (12):
- ARHGEF4 (Rho guanine nucleotide exchange factor 4)
- GRB2 (growth factor receptor bound protein 2)
- SFN (stratifin)
- SRC (SRC proto-oncogene, non-receptor tyrosine kinase)
- STAT1 (signal transducer and activator of transcription 1)
- STAT3 (signal transducer and activator of transcription 3)
- YWHAB (tyrosine 3-monooxygenase/tryptophan 5-monooxygenase activation protein beta)
- YWHAE (tyrosine 3-monooxygenase/tryptophan 5-monooxygenase activation protein epsilon)
- YWHAG (tyrosine 3-monooxygenase/tryptophan 5-monooxygenase activation protein gamma)
- YWHAH (tyrosine 3-monooxygenase/tryptophan 5-monooxygenase activation protein eta)
- YWHAQ (tyrosine 3-monooxygenase/tryptophan 5-monooxygenase activation protein theta)
- YWHAZ (tyrosine 3-monooxygenase/tryptophan 5-monooxygenase activation protein zeta)
